Organism: Homo sapiens
Source: Enrichr library DisGeNET
Set type: genes associated with a disease
Resource: https://www.disgenet.org

Genes (22):
- POMT2 (protein O-mannosyltransferase 2)
- PAX1 (paired box 1)
- FOXC1 (forkhead box C1)
- PAX6 (paired box 6)
- POMT1 (protein O-mannosyltransferase 1)
- TRIM44 (TRIM family member 44)
- FLNA (filamin A)
- PAX3 (paired box 3)
- FKTN (fukutin)
- CRPPA (CDP-L-ribitol pyrophosphorylase A)
- FOXE3 (forkhead box E3)
- CYP1B1 (cytochrome P450 family 1 subfamily B member 1)
- PITX3 (paired like homeodomain 3)
- KERA (keratocan)
- NDP (norrin cystine knot growth factor NDP)
- PTCH1 (patched 1)
- FKRP (fukutin related protein)
- PITX2 (paired like homeodomain 2)
- SLC4A11 (solute carrier family 4 member 11)
- B3GLCT (beta 3-glucosyltransferase)
- LARGE1 (LARGE xylosyl- and glucuronyltransferase 1)
- TFAP2A (transcription factor AP-2 alpha)

Set: Irido-corneo-trabecular dysgenesis (disorder)
